Organism: Danio rerio
Source: ZFIN single-gene phenotypes, by affected structure or process
Aspect: zebrafish anatomy

Genes whose perturbation gives this phenotype (3):
- nrcama (neuronal cell adhesion molecule a): (increased distribution) nrcama<mnu305/mnu305> ZDB-PUB-220203-10; (increased width) nrcama<mnu305/mnu305> ZDB-PUB-220203-10
- tsc2 (TSC complex subunit 2): (composition) tsc2<vu242/vu242> (AB) ZDB-PUB-101027-19
- disc1 (DISC1 scaffold protein): (lacks parts or has fewer parts of type anterior commissure) WT + MO5-disc1 ZDB-PUB-110901-1; (lacks parts or has fewer parts of type anterior commissure) disc1<fh291/fh291> (AB) ZDB-PUB-110901-1

Further genes annotated to more specific terms (39):
- abhd11 (abhydrolase domain containing 11)
- agrp (agouti related neuropeptide)
- apc (APC regulator of WNT signaling pathway)
- aus
- axin1 (axin 1)
- cdh2 (cadherin 2, type 1, N-cadherin (neuronal))
- cenpw (centromere protein W)
- cep41 (centrosomal protein 41)
- cnr1 (cannabinoid receptor 1)
- csnk1a1 (casein kinase 1, alpha 1)
- cybb (cytochrome b-245 beta chain)
- dpysl2b (dihydropyrimidinase like 2b)
- dpysl3 (dihydropyrimidinase like 3)
- emx3 (empty spiracles homeobox 3)
- esco2 (establishment of sister chromatid cohesion N-acetyltransferase 2)
- gli2a (GLI family zinc finger 2a)
- gnl3 (G protein nucleolar 3)
- hnf1ba (HNF1 homeobox Ba)
- kas
- klc1a (kinesin light chain 1a)
- lamb1a (laminin subunit beta 1a)
- mak16 (MAK16 homolog (S. cerevisiae))
- mib1 (MIB E3 ubiquitin protein ligase 1)
- nrp1a (neuropilin 1a)
- ntn1a (netrin 1a)
- ntn1b (netrin 1b)
- pals1a (protein associated with LIN7 1, MAGUK p55 family member a)
- pes1 (pescadillo ribosomal biogenesis factor 1)
- polr1f (RNA polymerase I subunit F)
- pou5f3 (POU domain, class 5, transcription factor 3)
- ppp1r12a (protein phosphatase 1, regulatory subunit 12A)
- prokr1b (prokineticin receptor 1b)
- sfpq (splicing factor proline/glutamine-rich)
- slbp (stem-loop histone mRNA binding protein)
- smo (smoothened, frizzled class receptor)
- utp11 (UTP11 small subunit processome component)
- vwc2 (von Willebrand factor C domain containing 2)
- wnt5b (wingless-type MMTV integration site family, member 5b)
- wnt8b (wingless-type MMTV integration site family, member 8b)

Phenotype: telencephalic white matter
CNS white matter that is part of the telencephalon.
Identifier: ZFA:0000597
Synonyms: telencephalic tract/commissure
Parent terms: is a white matter; part of telencephalon
Child terms with annotated genes: medial olfactory tract (1); anterior commissure (40)
